Organism: Homo sapiens
Source: Human Phenotype Ontology gene annotations

Genes with this phenotype in their diseases (1):
- PSKH1 (protein serine kinase H1): cholestasis, progressive familial intrahepatic, 13 (OMIM:620962, 1/2)

Phenotype: Decreased portal vein velocity
A reduction in the velocity of portal venous flow, generally measured by Doppler ultrasound. Portal venous flow is normally towards the liver with peak systolic velocities in the range of 20-40 cm/s.
Identifier: HP:0034883
Synonyms: Reduced portal venous flow
Parent terms: is a Abnormal liver physiology
